Pontocerebellar hypoplasia type 3 ORPHA:97249
Homo sapiens, Enrichr library Orphanet Augmented 2021

Set type: genes associated with a disease
Resource: http://www.orphadata.org/

Genes (101):
AADAT, ADGRL2, ADGRL3, AGAP1, ANK2, ARFGEF3, ARHGAP32, ATP9A, ATRNL1, CACNA2D1, CADPS2, CAP2, CDC42BPA, CKMT1A, CKMT1B, CNTN1, CPE, CSRNP3, CXADR, DAB2IP, DDAH1, DST, EFNB3, ENAH, EPB41L1,
EPB41L4B, EPHA6, EPHA7, ERBB4, ERC2, FAT1, FAXC, FGF12, FIGN, FNBP1L, FRAS1, GAREM1, HS6ST3, HSPA12A, ITSN1, JPH1, KIAA1217, KIAA1549, LCA5, LIFR, LIMCH1, LRP4, LRRC49, LYPD6, MAGI1,
MAGI3, MAP1B, MAP2, MARK1, MID1, MPDZ, MRTFB, MYO6, NCKAP1, NFIB, NMNAT2, NOS1AP, PCDH7, PCDHA11, PCDHAC2, PCLO, PLCB4, PLEKHH1, PPFIA2, PPP1R9A, PPP2R2C, PRKAA2, PSD3, PTK2, PTPN21,
PTPRF, PTPRG, RASAL2, RBFOX2, SEMA3E, SEZ6L2, SHANK2, SHROOM2, SHROOM3, SNAP91, SOX9, SPTBN2, SRCIN1, SRRM3, STOX2, STXBP1, STXBP5L, SYT1, SYT7, TEAD1, TENM3, TJP1, TRIM2, TUSC3, WWC1,
ZNF462
